Organism: Sus scrofa
Source: Gene Ontology annotations
Aspect: biological process
Evidence codes: IEA electronic annotation

Genes annotated directly (1):
- SCRIB (scribble planar cell polarity protein): involved in, IEA

GO term: apoptotic process involved in morphogenesis
Any apoptotic process that contributes to the shaping of an anatomical structure.
Identifier: GO:0060561
Parent terms: is a apoptotic process involved in development; part of anatomical structure morphogenesis
